Organism: Bos taurus
Source: Gene Ontology annotations
Aspect: biological process
Evidence codes: IBA biological aspect of ancestor; IEA electronic annotation; ISS sequence or structural similarity

Genes annotated directly (11):
- DLL3 (delta like canonical Notch ligand 3): involved in, IBA
- BEND6 (BEN domain containing 6): involved in, IEA; IBA
- HIF1AN (hypoxia inducible factor 1 subunit alpha inhibitor): involved in, IBA; IEA
- MMP14 (matrix metallopeptidase 14): involved in, IEA; ISS
- LFNG (LFNG O-fucosylpeptide 3-beta-N-acetylglucosaminyltransferase): involved in, ISS; IEA
- NRARP (NOTCH regulated ankyrin repeat protein): involved in, IBA; IEA
- ARRB1 (arrestin beta 1): involved in, ISS; IBA
- KCTD1 (potassium channel tetramerization domain containing 1): involved in, ISS
- YTHDF2 (YTH N6-methyladenosine RNA binding protein F2): involved in, ISS
- RITA1 (RBPJ interacting and tubulin associated 1): involved in, ISS; IBA
- TCIM (transcriptional and immune response regulator): involved in, ISS; IBA; IEA

Genes annotated directly: involved in, IEA (7):
DLK2 HEY1 CDK3 DLK1 CBFA2T2 CCNC ARRDC1

GO term: negative regulation of Notch signaling pathway
Any process that stops, prevents, or reduces the frequency, rate or extent of the Notch signaling pathway.
Identifier: GO:0045746
Synonyms: down regulation of Notch signaling pathway; down-regulation of Notch signaling pathway; downregulation of Notch signaling pathway; negative regulation of N signaling pathway; negative regulation of N signalling pathway; negative regulation of Notch signalling pathway
Parent terms: is a regulation of Notch signaling pathway; is a negative regulation of signal transduction
Regulates: negatively regulates Notch signaling pathway
